Organism: Caenorhabditis elegans
Source: Alliance of Genome Resources disease annotations
Evidence codes: IEA electronic annotation

Associated genes (4):
- cec-1 (Chromo domain-containing protein cec-1): marker via orthology, IEA based on CBX7 (Hsa)
- ndua-13 (NADH dehydrogenase): implicated via orthology, IEA based on NDUFA13 (Hsa)
- pbs-1 (Proteasome subunit beta): marker via orthology, IEA based on PSMB9 (Hsa)
- tin-44 (putative mitochondrial import inner membrane translocase subunit tin-44): implicated via orthology, IEA based on TIM44 (Sce)

Disease: oncocytic carcinoma of the thyroid
A thyroid gland follicular carcinoma that is characterized by the presence of large cells with eosinophilic granular cytoplasm and pleomorphic nuclei with prominent, eosinophilic nucleoli.
Identifier: DOID:8161
Synonyms: follicular thyroid cancer, Hurthle cell type; Hurthle cell carcinoma of the thyroid; Hurthle cell thyroid neoplasia; oncocytic (Hurthle-cell) carcinoma; thyroid gland Hurthle cell carcinoma; thyroid gland oncocytic carcinoma
Parent terms: is a follicular thyroid carcinoma
